Organism: Homo sapiens
Source: Harmonizome dataset GeneRIF Biological Term Annotations
Set type: biological term
Association: gene-biological term associations from literature-supported statements describing functions of genes
Measurement: association by literature curation

Genes (9):
- BIRC5 (baculoviral IAP repeat containing 5)
- PMAIP1 (phorbol-12-myristate-13-acetate-induced protein 1)
- IGF1 (insulin like growth factor 1)
- SOD2 (superoxide dismutase 2)
- BCL2L11 (BCL2 like 11)
- TNFSF10 (TNF superfamily member 10)
- FOXO3 (forkhead box O3)
- SHC1 (SHC adaptor protein 1)
- FOXO1 (forkhead box O1)

Gene set: fkhrl1
